Organism: Mus musculus
Source: RegNetwork

Targets (150):
Gucy1a1, Pcbp2, Polr2b, U2af1, Eif6, Sf3a1, Sf3b4, Gtf2b, Srsf1, Ctps1, Pkm, Ak3, Srsf9, Snrnp200, Sf3b5, Adcy3, Polr2j, Sf3a3, Smc1a, Adcy8, Gtf2a1, Pcbp1, Entpd3, Polr2f, Supt5,
Cdc40, Nme1, Emg1, Ercc8, Nme6, Adcy1, Polr2i, Adcy5, Gucy1b2, Taf4, Ctps2, Srsf6, Ccar1, Gucy2d, Lsm2, Nme3, Adcy7, Adcy9, Hnrnpa2b1, Mettl3, Dhx9, Dgcr8, Entpd8, Cpsf1, Esrrb,
Gtf2h3, Nme2, Prpf6, Cstf3, Gtf2f1, Prpf8, Ntpcr, Dkc1, Npr1, Ccnh, Rnmt, Mnat1, Elob, Sf3b1, Gtf2f2, Taf6, Polr2d, Nelfb, Sf3b2, Rplp0, Hnrnpu, Ctdp1, Gtf2e1, Nme4, Gucy2e,
Adcy10, Cstf2, Gucy1a2, Supt4a, Gtf2h4, Adcy2, Ercc5, Ercc2, Snrpd3, Drosha, Taf1, Rngtt, Sugp1, Dhx38, Nudt2, Eftud2, Hnrnpul1, Snrnp70, Clp1, Gucy1b1, Polr1c, Taf9, Polr2e, Cpsf2, Ercc3,
Cct5, Rpl4, Entpd2, Ell, Entpd1, Rpl19, Snrpd1, Adcy6, Cpsf7, Ncbp1, Cdk7, Upf3b, Tcea1, Snrnp40, Sf3b6, Npr2, Srsf11, Polr2l, Sf3b3, Rbm5, Xab2, Prpf4, Hnrnpa0, Itpa, Tbp,
Snrpa1, Snrpg, Med10, Ccnt1, Polr2k, Cpsf3, Nme7, Nelfe, Polr2h, Pnpt1, U2af2, Eloc, C80913, Nme5, Ercc6, Gucy2f, Gucy2c, Adcy4, Pklr, Ncbp2, Hnrnpf, Gch1, Mocs1, Snrpf, Eloa

Regulator: Polr2g (polymerase (RNA) II (DNA directed) polypeptide G)
